decreased skeletal muscle fiber number
Mus musculus (genes given as human orthologs), Harmonizome dataset MPO Gene-Phenotype Associations

decreased number of the skeletal muscle fibers, the large multinucleated cells that make up the skeletal muscles (Mammalian Phenotype Ontology, MP_0009406)

Link: http://www.informatics.jax.org/searches/Phat.cgi?id=MP:0009406
Set type: phenotype
Association: gene-phenotype associations from phenotyping studies of knockout mice
Measurement: association by various assays depending on phenotype

Genes (12):
- DES (desmin)
- FKRP (fukutin related protein)
- FLNC (filamin C)
- GARS1 (glycyl-tRNA synthetase 1)
- ITGB1 (integrin subunit beta 1)
- LAMA2 (laminin subunit alpha 2)
- MBNL3 (muscleblind like splicing regulator 3)
- MYH4 (myosin heavy chain 4)
- NFATC3 (nuclear factor of activated T cells 3)
- POMGNT1 (protein O-linked mannose N-acetylglucosaminyltransferase 1 (beta 1,2-))
- PPP3CA (protein phosphatase 3 catalytic subunit alpha)
- RYR1 (ryanodine receptor 1)
